Organism: Nakaseomyces glabratus CBS 138
Source: Candida Genome Database phenotype annotations

Genes whose perturbation gives this phenotype (1):
- ISR1 (putative protein kinase ISR1): overexpression, haploid, classical genetics, After 1 day on medium containing GlcNAc PMID:41769087

Phenotype: resistance to chemicals: increased (Calcofluor White)
Parent terms: is a resistance to chemicals: increased
